Organism: Danio rerio
Source: Alliance of Genome Resources disease annotations
Evidence codes: IEA electronic annotation

Associated genes (2):
- lipf (lipase F, gastric type): implicated via orthology, IEA based on LIPA (Hsa)
- tspo (translocator protein): implicated via orthology, IEA based on Tspo (Rno)

Disease: cholesterol ester storage disease
A lysosomal acid lipase deficiency characterized by onset in childhood or later of progressive accumulation of cholesteryl esters and triglycerides primarily in the liver and spleen.
Identifier: DOID:14502
Synonyms: cholesteryl ester storage disease; partial cholesterol ester hydrolase deficiency; partial LAL deficiency; partial LIPA deficiency; partial lysosomal acid lipase deficiency
Parent terms: is a lysosomal acid lipase deficiency
